# calcium activated cation channel activity (GO:0005227)

Organism: Rattus norvegicus
Source: miEAA, GO Annotations indirect mature

microRNAs (1):
rno-miR-26b-5p
